Isolated congenital anosmia ORPHA:88620
Homo sapiens, Enrichr library Orphanet Augmented 2021

Set type: genes associated with a disease
Resource: http://www.orphadata.org/

Genes (102):
AC152010, ACSL6, ADGRB3, ADRA1A, AE000660, ANKS1B, ARK2C, B3GAT1, BACH2, BCL11B, C4orf50, CACNA1E, CACNA1I, CADM2, CHRNA2, CNGA2, CNKSR2, CNTNAP5, CYP11B1, DMRTC1B, DNAJB8, DOK6, ELMO1, FAM153A, FGF13,
FRMPD3, GNAO1, GRM2, HPCAL4, ITK, JAKMIP1, JAKMIP2, KCNA2, KIF2B, KIF5C, KLRD1, LRFN2, MCF2L2, NCOA1, NELL2, NRXN1, NXF5, OR10A7, OR10C1, OR10H3, OR10H4, OR10K1, OR13F1, OR1D5, OR1I1,
OR1S2, OR2L3, OR2M1P, OR2M2, OR2M3, OR2M5, OR4M1, OR6K2, OR9Q2, PAK5, PPP2R2B, PRKCB, PRR20C, PTCHD1, PTPN4, PZP2P, REXO1L2P, RIC3, RNF157, RPH3A, RPS6KA5, SALL1P1, SBK1, SCAPER, SCN1A,
SENP7, SH2D1A, SLC4A10, SLC6A5, SLCO1A2, SLITRK3, SORCS3, SPATA31B1P, SPATA31E2P, SPATA31E3P, SPOCK2, SPPL2C, SRRM4, ST8SIA1, SUN5, TAFA1, TENM1, THEMIS, TNR, TNRC6C, TRPC5, UNC80, XKR4, ZBTB16, ZNF493,
ZNF540, ZNF571
